GO term: intrinsic apoptotic signaling pathway in response to endoplasmic reticulum stress
Species: Homo sapiens
Database: Gene Ontology annotations
Description: The series of molecular signals in which an intracellular signal is conveyed to trigger the apoptotic death of a cell. The pathway is induced in response to a stimulus indicating endoplasmic reticulum (ER) stress, and ends when the execution phase of apoptosis is triggered. ER stress usually results from the accumulation of unfolded or misfolded proteins in the ER lumen.
Identifier: GO:0070059
Synonyms: apoptosis in response to ER stress; apoptosis triggered by ER stress; endoplasmic reticulum stress-induced apoptosis; ER stress-induced apoptosis; intrinsic apoptotic signaling pathway induced by endoplasmic reticulum stress
Parent terms: is a response to endoplasmic reticulum stress; is a intrinsic apoptotic signaling pathway
Aspect: biological process
Evidence codes: IBA biological aspect of ancestor; IDA direct assay; IEA electronic annotation; IMP mutant phenotype; ISS sequence or structural similarity; TAS traceable author statement

Genes annotated directly (30):
- CASP4 (caspase 4): involved in, IMP PMID:15123740
- DDIT3 (DNA damage inducible transcript 3): involved in, TAS PMID:14685163; IMP PMID:15322075; IDA PMID:18940792; IDA PMID:20829347; 3 more
- ATP2A1 (ATPase sarcoplasmic/endoplasmic reticulum Ca2+ transporting 1): involved in, IMP PMID:19061639
- TNFRSF10B (TNF receptor superfamily member 10b): involved in, IMP PMID:15322075; TAS PMID:22934019
- TRIB3 (tribbles pseudokinase 3): involved in, IDA PMID:15775988; TAS PMID:22934019
- BBC3 (BCL2 binding component 3): involved in, IDA PMID:16407291; IBA; ISS; IEA
- ERN1 (endoplasmic reticulum to nucleus signaling 1): involved in, ISS; IBA
- TMEM238L (transmembrane protein 238 like): involved in, IMP PMID:33112233
- TRAF2 (TNF receptor associated factor 2): involved in, TAS PMID:14685163; TAS PMID:22013210
- APAF1 (apoptotic peptidase activating factor 1): involved in, IEA
- PPP1R15A (protein phosphatase 1 regulatory subunit 15A): involved in, TAS PMID:22934019
- QRICH1 (glutamine rich 1): involved in, IMP PMID:33384352
- ATP2A3 (ATPase sarcoplasmic/endoplasmic reticulum Ca2+ transporting 3): involved in, IDA (causally upstream of negative regulation of cell adhesion) PMID:16725111
- BRSK2 (BR serine/threonine kinase 2): involved in, IMP PMID:22713462
- DNAJC10 (DnaJ heat shock protein family (Hsp40) member C10): involved in, IDA PMID:19122239
- BAK1 (BCL2 antagonist/killer 1): involved in, TAS PMID:22934019; IEA
- AIFM1 (apoptosis inducing factor mitochondria associated 1): involved in, ISS
- BAX (BCL2 associated X, apoptosis regulator): involved in, TAS PMID:22934019
- TMEM117 (transmembrane protein 117): involved in, IMP PMID:28285135; IBA
- SELENOK (selenoprotein K): involved in, IMP PMID:20692228
- TP53 (tumor protein p53): involved in, IEA
- DAB2IP (DAB2 interacting protein): involved in, IEA; ISS PMID:18281285
- RNF229 (ring finger protein 229): involved in, IBA
- GSK3B (glycogen synthase kinase 3 beta): involved in, IEA
- ERN2 (endoplasmic reticulum to nucleus signaling 2): involved in, IBA
- BCL2 (BCL2 apoptosis regulator): acts upstream of or within, IDA PMID:15776018
- CEBPB (CCAAT enhancer binding protein beta): involved in, TAS PMID:14685163; IEA
- MAP3K5 (mitogen-activated protein kinase kinase kinase 5): involved in, ISS; IBA; IEA
- RNF186 (ring finger protein 186): involved in, IMP PMID:23896122; IBA
- CHAC1 (ChaC glutathione specific gamma-glutamylcyclotransferase 1): involved in, IMP PMID:19109178

Genes annotated directly: involved in, ISS; IEA (4):
- ATF4 (activating transcription factor 4)
- BAG6 (BAG cochaperone 6)
- ERO1A (endoplasmic reticulum oxidoreductase 1 alpha)
- ITPR1 (inositol 1,4,5-trisphosphate receptor type 1)
